# Afferent neuron - Liver

Organism: Homo sapiens
Source: Enrichr library HuBMAP ASCTplusB augmented 2022
Set type: marker genes of a cell type
Resource: https://hubmapconsortium.github.io/ccf-asct-reporter/

Genes (101):
CDC20, DIAPH3, CTXN1, DDN, CDH24, ITPR3, UHRF1, FAM171A2, CCNB2, ASPHD1, CDCA2, KIF2C, IGF2BP3, WNK4, SLC16A3, SIX4, RAD54L, ETV4, HMGA2, CRYBG2, CDT1, PKMYT1, MNMIP1, FRMD5, E2F7,
KIF23, CBARP, SLC2A1, B4GALNT4, KREMEN2, NPAS1, INPP5J, PLEKHG4, CBX2, REEP2, SAPCD2, BCAN, ANKRD13B, SYNGR3, NETO2, HASPIN, KIFC1, KIF18B, CENPA, PLK1, PKP3, PCDHB2, CEMIP, STK39, STC2,
PIMREG, PTTG1, LRP8, GTSE1, SLC6A8, RIN1, DKK1, IQGAP3, ITGA2, SEZ6L2, GNAZ, AURKB, SLC4A11, MDK, TUBB3, DEPDC1B, MELK, HAGHL, APLP1, TICRR, RCOR2, OSR1, S100A3, TMC7, CRLF1,
CERS1, SFN, SPATC1L, MISP, MATN3, PLCD3, DAGLA, TNFSF9, MYBL2, DBN1, NECTIN4, INAVA, SEMA3B, IGF2BP1, CDCA7, TROAP, TMEM132A, TRIP13, ASIC1, CDCA3, ARMC9, P3H4, SPHK1, LRRC1, CCNE1,
SLC7A11
